Organism: Homo sapiens
Source: ChEA3 tissue library, upper GI
Content: genes co-expressed with the factor in samples of this tissue

Co-expressed genes (300):
CSPG4P5, RP11-123K3.4, TTN, CH17-478G19.2, CTD-2285G11.1, RP11-369J21.13, AP005242.1, RP11-141C7.5, PPP1R2P1, RP11-69H7.2, CYP4A26P, AQP2, GPR79P, RP11-84A14.6, OR5BK1P, RP11-1036E20.7, RP11-403I13.9, AC114737.3, ACOT6, SIGLEC22P, TRGV2, TRBV27, MT1DP, AL450992.6, WHR1B,
RP11-58C22.1, AC010642.2, RP11-23J9.6, C5orf67, RBMY2CP, RBMY2DP, AC007272.3, CLDN34, TMSB4XP6, RP11-303G3.6, AC096579.13, RP11-132M7.2, RP11-96A1.4, RP11-392E22.5, SAA4, DPPA2P4, IGKJ2, RP11-885B4.2, RP11-274B21.13, RP11-1221G12.2, OOSP1, TUBA3E, RP11-645C24.4, AC003958.1, KRT41P,
NBPF5P, PDZK1P1, CTD-2547E10.6, PGBD4P3, RP11-690I21.3, AC018804.6, ANTXRLP1, RBMY2BP, RP11-231I13.2, HHATL, RP11-15B24.3, TSSK1B, RP11-193F5.4, RP11-611O2.3, DEFB109B, ANKRD20A17P, PCBP2P1, PRSS51, IGKJ1, OR6E1P, MYBPC1, IFITM4P, CYP4F25P, SAA2-SAA4, SNX18P26,
XXBAC-BPG32J3.20, RP3-511B24.5, OR7E28P, LDC1P, NUP210P3, AC131097.4, TSSK2, REG3G, OR52V1P, KRTAP5-2, AGAP13P, RP11-100G15.12, PFN1P10, RP11-702H23.2, BMS1P7, RPL29P23, RP11-403P17.5, IGHGP, MED28P7, RP11-73B2.6, OR1H1P, ANTXRL, OR5BT1P, GRIFIN, AC027682.1,
IMPA1P1, RP11-55J15.2, DDIT4L, PARP4P3, TRGV1, HSFY2, MRPS6P2, UBE2L4, NBPF7P, RP11-495P10.10, OR8T1P, IGKJ4, ADAM21, RP11-157L3.6, RP5-1173I20.1, RNY4P13, BP-2171C21.2, XXBAC-BPG181B23.6, AC004381.8, RP11-119F19.4, HCG22, RP11-236F9.2, SFTA3, CTD-2313N18.7, AP002884.2,
RP11-404P21.9, AC010547.9, AC007389.1, RNF2P1, BMS1P3, GCSHP3, UBE2L2, TPBGL, RPL23AP1, RP11-262H14.11, FRG2KP, TRIM17, ORM1, CDK3, NUS1P2, SPTLC1P1, FAM25BP, RP11-192N10.2, RP11-23J9.7, TUBA3D, OR6F1, RP11-402G3.5, AC144568.4, HPD, CATSPERZ,
DUXAP8, SPDYE18, DPYS, RP11-403I13.4, KRT18P60, BMS1P21, AC055876.1, CPO, RP11-848G14.2, PKD1L3, ANKRD18CP, RAB40AL, AC073464.7, RP3-465N24.5, UMOD, RP13-210D15.9, C3orf85, CYP2G1P, RP11-403F21.4, CDRT15, RP11-119D9.4, KRT37, DRC11L, UBE2Q2P11, ST3GAL1P1,
RP13-228J13.10, SIGLEC6, CSPG4P13, MYH7, SPATA20P1, IGKV1D-33, RP11-12A20.11, RP1-172N19.1, RP11-402G3.3, FAM90A12, OR5BA1P, RP11-65N13.6, MT1CP, RP11-506K19.1, TRGV5, TRGV3, RP11-440I14.4, TRGV4, FAM91A3P, IGHE, RBMY2AP, CEACAM20, KCNK4, MYOT, SLC25A24P1,
RP11-343C2.9, UOX, RP11-50E11.2, AKR1C8, CAPN3, VWFP1, MAGEB17, XX-FW81066F1.2, AF001550.9, CALML3, CTC-250P20.2, KRT18P7, ENPP7P4, FGL1, CTD-2575K13.6, CACNA1S, NLRP3P1, PRAC2, TP53TG3D, HNRNPA1P7, ZP3RP, ZNF705EP, RP11-508N22.9, RP11-119J18.1, PPP1R2,
HMGN2P27, SYT14P1, SERTM2, RP11-81A22.5, AC092835.2, FAM187B2P, SLC6A21P, RP11-613H2.1, NIPA2P1, RBBP4P2, AL365273.1, RP11-723O4.3, AC243587.1, HMGN2P5, EIF4BP2, YTHDF3, RP11-346M5.1, BLID, FAM238A, GKN3P, RP11-474N8.9, RP13-210D15.4, RP11-551L14.8, AC012501.3, AC093724.2,
ENPP7P3, IGKJ3, NRN1L, GOLGA8M, LILRA3, CDRT15P1, HSD3BP5, MRPL35P3, RNF126P1, IGKV3OR2-268, PRR13P1, VENTXP6, HCG27, GS1-259H13.13, ULK4P2, VPS11, CTD-2007N20.1, PPP1R2P2, LDHAL6B, RPL23AP51, OR52H2P, GAPDHS, RP5-1065J22.4, PRSS44P, ZBTB32,
FDPSP7, OR10AB1P, RNASE2, AC098826.5, RP1-172H20.4, HMGN2P35, KRT8P47, BPIFB9P, RP11-454P7.3, CRP, RP11-343C2.7, RPSAP65, OR2C3, CLCA3P, HMGN2P20, C3orf80, IFNWP19, RP11-113K21.3, MAL2, LRRC37A15P, FAM25C, RP11-618P13.1, RP11-433C9.3, RP11-265D19.6, FAM25A

Transcription factor: ZNF512 (zinc finger protein 512)
